PMC3348545-NIHMS263168-supplement-3.pdf-289-STK24 STK24
Homo sapiens, Enrichr library Rummagene kinases

Study: PMC3348545
Set type: gene sets mined from supplementary tables of open-access papers
Resource: https://rummagene.com/

Genes (45):
ABHD13 ANKRD10 ARGLU1 ARHGEF7 ATP11A BIVM CARS2 CLYBL COL4A1 COL4A2 DOCK9 EFNB2 ERCC5 F10 F7 FGF14 GPR18 GPR183 ING1 IRS2 ITGBL1 LIG4 MCF2L MYO16 NALCN
NALF1 PCCA PCID2 POGLUT2 PROZ RAB20 SLC10A2 SLC15A1 SOX1 SPACA7 TEX29 TEX30 TM9SF2 TMTC4 TNFSF13B TPP2 TUBGCP3 UBAC2 ZIC2 ZIC5
